Organism: Mus musculus (genes given as human orthologs)
Source: Harmonizome dataset MPO Gene-Phenotype Associations
Set type: phenotype
Association: gene-phenotype associations from phenotyping studies of knockout mice
Measurement: association by various assays depending on phenotype

Genes (21):
- ADGRV1 (adhesion G protein-coupled receptor V1)
- ALG10 (ALG10 alpha-1,2-glucosyltransferase)
- ATP2B2 (ATPase plasma membrane Ca2+ transporting 2)
- CACNA1D (calcium voltage-gated channel subunit alpha1 D)
- CDH23 (cadherin related 23)
- CHD7 (chromodomain helicase DNA binding protein 7)
- CHRNA10 (cholinergic receptor nicotinic alpha 10 subunit)
- CHRNA9 (cholinergic receptor nicotinic alpha 9 subunit)
- CLRN1 (clarin 1)
- ESPN (espin)
- HPN (hepsin)
- KCNQ4 (potassium voltage-gated channel subfamily Q member 4)
- MYO7A (myosin VIIA)
- OTOS (otospiralin)
- PDZD7 (PDZ domain containing 7)
- PSAP (prosaposin)
- SLC26A5 (solute carrier family 26 member 5)
- STRC (stereocilin)
- TECTA (tectorin alpha)
- THRB (thyroid hormone receptor beta)
- USH1G (USH1 protein network component sans)

Set: abnormal cochlear outer hair cell physiology
any functional anomaly in processes pertinent to the function of cochlear OHCs which are known to enhance the performance of the cochlea, both qualitatively (increased selectivity) and quantitatively (increased sensitivity); in addition to the mechanoelectric transduction required for auditory sensation, OHCs also perform electromechanical transduction, whereby transmembrane voltage drives rapid changes in the length and stiffness of OHCs at audio frequencies in vitro (electromotility) (Mammalian Phenotype Ontology, MP_0004434)
Link: http://www.informatics.jax.org/searches/Phat.cgi?id=MP:0004434
